action potential propagation
Rattus norvegicus, Gene Ontology annotations

The propagation of an action potential along the plane of an excitable membrane. Action potentials typically propagate once triggered because the depolarization of adjacent membrane regions due to an action potential crosses the firing threshold.

Identifier: GO:0098870
Parent terms: is a action potential
Child terms with annotated genes: neuronal action potential propagation (12)
Aspect: biological process
Evidence codes: ISO sequence orthology; ISS sequence or structural similarity

Genes annotated directly (1):
- Scn9a (sodium voltage-gated channel alpha subunit 9): involved in, ISS; ISO

Further genes annotated to more specific terms (12):
- Atp1a2 (ATPase Na+/K+ transporting subunit alpha 2)
- Cacnb4 (calcium voltage-gated channel auxiliary subunit beta 4)
- Clcn1 (chloride voltage-gated channel 1)
- Cldn19 (claudin 19)
- Cntnap1 (contactin associated protein 1)
- Fkbp1b (FKBP prolyl isomerase 1B)
- Nrcam (neuronal cell adhesion molecule)
- Ntrk2 (neurotrophic receptor tyrosine kinase 2)
- Ntrk3 (neurotrophic receptor tyrosine kinase 3)
- Pmp22 (peripheral myelin protein 22)
- Scn1a (sodium voltage-gated channel alpha subunit 1)
- Scn1b (sodium voltage-gated channel beta subunit 1)
